# epithelium development

Organism: Macaca mulatta
Source: Gene Ontology annotations
Aspect: biological process
Further genes annotated only to more specific terms: 503
Evidence codes: IBA biological aspect of ancestor; IEA electronic annotation

The process whose specific outcome is the progression of an epithelium over time, from its formation to the mature structure. An epithelium is a tissue that covers the internal or external surfaces of an anatomical structure.

Genes annotated directly (1):
- SPINT1 (serine peptidase inhibitor, Kunitz type 1): involved in, IBA

Genes annotated directly: involved in, IEA (12):
PDX1, FAT4, FOXJ1, LHX1, DCHS2, PLXNA2, BMP5, ASCL3, PLXNA4, CDHR2, ASCL4, ASCL5

Identifier: GO:0060429
Parent terms: is a tissue development; is a animal gross anatomical part developmental process
Child terms with annotated genes: neural plate development (2); morphogenesis of an epithelium (191); endothelium development (54); retinal pigment epithelium development (4); neural tube development (39); epithelial cell differentiation (306); embryonic heart tube development (37); oviduct epithelium development (1); pericardium development (8); lung epithelium development (6); somite development (28); mammary gland epithelium development (14); renal tubule development (41); otic vesicle development (3); kidney epithelium development (73); ureter urothelium development (2); skin epidermis development (45); epithelium regeneration (1)
